Organism: Rattus norvegicus
Source: Alliance of Genome Resources disease annotations
Further genes annotated only to more specific terms: 1479
Evidence codes: IEA electronic annotation; IEP expression pattern

Associated genes (21):
- Akp3 (alkaline phosphatase 3, intestine, not Mn requiring): implicated via orthology, IEA based on PHO8 (Sce)
- Fgfr2 (fibroblast growth factor receptor 2): implicated via orthology, IEA based on egl-15 (Cel)
- Brip1 (BRCA1 interacting DNA helicase 1): implicated via orthology, IEA based on BRIP1 (Hsa)
- Ghrhr (growth hormone releasing hormone receptor): implicated via orthology, IEA based on GHRHR (Hsa)
- Alpp (alkaline phosphatase, placental): implicated via orthology, IEA based on PHO8 (Sce)
- Enpp1 (ectonucleotide pyrophosphatase/phosphodiesterase 1): marker via orthology, IEA based on ENPP1 (Hsa)
- Fgfr1 (Fibroblast growth factor receptor 1): implicated via orthology, IEA based on egl-15 (Cel)
- Aspn (asporin): implicated via orthology, IEA based on ASPN (Hsa)
- Mmp13 (matrix metallopeptidase 13): marker via orthology, IEA based on MMP13 (Hsa)
- Pon1 (paraoxonase 1): marker via orthology, IEA based on PON1 (Hsa)
- Ephx1 (epoxide hydrolase 1): implicated via orthology, IEA based on EPHX1 (Hsa)
- Alpl (alkaline phosphatase, biomineralization associated): implicated via orthology, IEA based on PHO8 (Sce)
- Fgf2 (fibroblast growth factor 2): implicated via orthology, IEA based on FGF2 (Hsa)
- Fgfr4 (fibroblast growth factor receptor 4): implicated via orthology, IEA based on egl-15 (Cel)
- Pdgfd (platelet derived growth factor D): implicated via orthology, IEA based on PDGFD (Hsa)
- Npr3 (natriuretic peptide receptor 3): implicated via orthology, IEA based on Npr3 (Mmu)
- Mir34a (microRNA 34a): marker via orthology, IEA based on MIR34A (Hsa)
- Alox12 (arachidonate 12-lipoxygenase, 12S type): implicated via orthology, IEA based on ALOX12 (Hsa)
- Ccn2 (cellular communication network factor 2): marker, IEP PMID:10679821
- Alpi (alkaline phosphatase, intestinal): implicated via orthology, IEA based on PHO8 (Sce)
- Fgfr3 (fibroblast growth factor receptor 3): implicated via orthology, IEA based on egl-15 (Cel)

Disease: bone disease
A connective tissue disease that affects the structure or development of bone or causes an impairment of normal bone function.
Identifier: DOID:0080001
Synonyms: bone diseases; DISORDER OF BONE; skeletal disease; skeletal disorder
Parent terms: is a musculoskeletal system disease; is a connective tissue disease
Child terms with annotated genes: proximal symphalangism (2); bone benign neoplasm (26); spinal disease (467); neurodevelopmental disorder with hypotonia, language delay, and skeletal defects with or without seizures (1); bone remodeling disease (179); bone development disease (579); ischemic bone disease (29); bone structure disease (79); bone resorption disease (102); Catel Manzke syndrome (1); geroderma osteodysplasticum (1); paracoccidioidomycosis (8); primary hypertrophic osteoarthropathy (2); cystic echinococcosis (7); bone inflammation disease (601); arthropathy (594); Bone Malalignment (2); Metabolic Bone Diseases (115); Joint Dislocations (5); Bone Neoplasms (330); Infectious Bone Diseases (48); Endocrine Bone Diseases (50); Bone Cysts (5); visceral leishmaniasis (13); orbital disease (82)
